Disease: autosomal recessive limb-girdle muscular dystrophy type 2T
Species: Xenopus laevis
Database: Alliance of Genome Resources disease annotations
Description: An autosomal recessive limb-girdle muscular dystrophy that has material basis in homozygous or compound heterozygous mutation in the GMPPB gene encoding the beta subunit of GDP-mannose pyrophosphorylase on chromosome 3p21.
Identifier: DOID:0110294
Synonyms: LGMD2T; MDDGC14; muscular dystrophy-dystroglycanopathy (limb-girdle) type C14; muscular dystrophy-dystroglycanopathy limb-girdle GMPPB-related; muscular dystrophy limb-girdle type 2T
Parent terms: is a autosomal recessive limb-girdle muscular dystrophy
Evidence codes: IEA electronic annotation

Associated genes (2):
- gmppb.L (GDP-mannose pyrophosphorylase B L homeolog): implicated via orthology, IEA based on GMPPB (Hsa)
- gmppb.S (GDP-mannose pyrophosphorylase B S homeolog): implicated via orthology, IEA based on GMPPB (Hsa)
